Polr1d (polymerase (RNA) I polypeptide D)
Mus musculus, RegNetwork

Targets (40):
Adcy1 Adcy10 Adcy2 Adcy3 Adcy4 Adcy5 Adcy6 Adcy7 Adcy8 Adcy9 Ak3 Ctps1 Ctps2 Entpd1 Entpd2 Entpd3 Entpd8 Gucy1a1 Gucy1a2 Gucy1b1 Gucy1b2 Gucy2c Gucy2d Gucy2e Gucy2f
Itpa Nme1 Nme2 Nme3 Nme4 Nme5 Nme6 Nme7 Npr1 Npr2 Ntpcr Nudt2 Pklr Pkm Pnpt1
